Transcription factor: HBP1 (HMG-box transcription factor 1)
Species: Homo sapiens
Database: ChEA3 tissue library, upper GI
Content: genes co-expressed with the factor in samples of this tissue

Co-expressed genes (300):
HECTD4, TMX3, ACOX1, HADHAP1, SERINC1, CCDC47, RP5-837I24.1, NDEL1, AFTPH, RP11-288K12.1, FOXO4, CICP11, NCOA4, HECA, SEC14L1, USP24, C9orf78, XXBAC-B562F10.12, KRTAP5-7, NF1P9, RP11-1084J3.1, NRBF2P3, C11orf21, KRT90P, SPDYE22P,
MAN2A1, EEF1DP4, RPS10P3, PRDM13, PAICSP4, SPMIP3, ARHGEF12, RP11-453D16.2, GGNBP1, ANKFY1, PIK3C2A, TRMT112P6, ACSM4, AC002543.2, FBXW2, NF2, RHAG, PBXIP1, DDI2, TRNP1, SERPINI1, HPGD, RP11-32P22.1, ASPH, CR1L,
ZNF451, GLUL, NUFIP2, PPIAP31, TMPRSS9, CTD-2161E19.1, KLF1, HMBS, TACR2, BRD7P4, KEL, GBP2, ITGAV, EPB42, NTAN1P3, USP6NL, IL18R1, RP11-140L24.4, DMRT2, GAPDHP76, TRIM60P18, ALOX12P2, YPEL4, GPR156, LNPEP,
SH3BGRL2, C2orf15, STOM, PCGF5, RP11-568G11.4, MSMO1, IL6ST, ADAM19, TEX101, VPS13D, RUNDC3A, FOSL2, BIRC6, AC069063.2, RP11-10L12.2, BPIFC, CXCR1, ARHGAP5, C4orf50, FAM217A, TMEM240, LIPN, PDSS1P1, KLHL10, KCNK5,
TENT5C, TEC, PHOSPHO1, MAP2K4, TCP11L2, PPIHP1, ALAS2, IGF2R, TMEM63B, ABLIM1, ATP13A5, HIGD1A, OR5C1, CBX3P1, TP53INP1, BCL2L1, AMY1A, GNGT2, RP11-554L12.2, HBBP1, ACVR1, TSPAN32, RP11-719K4.3, MMRN1, FCGR2A,
RNF11, RP11-447H19.3, XXBAC-BPG181M17.5, DCUN1D1, C7, CPEB4, NF1P12, CYP4X1, CTD-2647E9.1, RPL14P5, FKBP4P1, ANO8, MTCO1P14, RBL2, KDM7A, TEAD2, RP11-428L21.2, HECTD1, GS1-44D20.1, KRTAP1-5, USP32, SELENBP1, RP11-613E4.5, LPIN2, H1-2,
UPF3AP1, SLC25A39, TMPPE, ASH1L, SLC25A5P2, CLIC4P1, MAGEA2, UBR4, TDRD10, MARF1, NTN4, CALM2P2, TMEM9B, MACF1, PPP2R5A, ASB5, RIOK3, TMCC2, ACSL5, ARFGEF1, GPBP1L1, WDR26, MYH13, CALCOCO1, GYPA,
PIK3IP1, CA13, HIPK3, KCNJ2, R3HDM4, RP11-162P23.2, LIFR, ELL2, CHST11, PLEK2, MAP4K3, ATG4A, HBQ1, A2M, SMAD7, TMEM171, ARG1, RP11-864N7.2, CAB39, CTD-3138B18.4, TRIM58, VWA8, RICTOR, RNF169, PDCD4,
STK38L, TEAD1, CRYBG3, APOL3, DDX3X, AHSP, PIM1, PPP1CB, FECH, SECISBP2, USP9X, RP11-680G24.4, RAB12, ATP11B, PPP1R26P1, AHNAK, COBLL1, MAP1LC3B, SERINC3, HUWE1, MAL, SETD7, CPA3, LYL1, EMP1,
RAB27A, RAB2B, SNX25P1, SLMAP, TGFBR1, TRIM39, MAMDC2, GCLC, KIF13A, C3, WDR74, ATP6V1E1, ATF7IP, GSN, TXNIP, MXD1, CCNDBP1, RLIMP2, CLIC4, LAMA2, GCM1, GPAT3, PPM1L, SETP21, GPD1L,
SMYD1, SPINK5, RASSF3, DOCK9, AKR1B15, ANXA6, NR1D1, RAP1GAP, ITGA1, VMP1, NOTCH2, KCNJ10, TMEM245, F8, GRB10, TESC, FMN1, PPP1R13B, MBNL1, ASCC2, ATL2, QRFP, PARP9, PDS5A, CPA2,
GTF2B, TCL1A, LAMC1, EFCAB14, SLC9A3, YOD1, STON1, TNPO1, TMTC1, BCL6, TMPRSS11B, CTNND1, CNPPD1, SPTBN1, TGFBR2, MTMR12, SVIL, ZNF239, PLCG2, TRPC6, RP11-266L9.1, PPP1R12B, JAK1, SGK1, PTPN21
